GO term: rRNA (guanine-N7)-methylation
Species: Dictyostelium discoideum
Database: Gene Ontology annotations
Description: The addition of a methyl group to the N7 atom in the base portion of a guanine nucleotide residue in an rRNA molecule.
Identifier: GO:0070476
Parent terms: is a RNA (guanine-N7)-methylation; is a rRNA base methylation
Aspect: biological process
Evidence codes: IEA electronic annotation

Genes annotated directly (1):
- DDB_G0269722 (hypothetical protein): involved in, IEA
